Organism: Homo sapiens
Source: ChEA3, ARCHS4 co-expression library
Content: the 300 genes whose expression follows the factor's most closely across public RNA-seq samples

Co-expressed genes (300):
SAMD15, KRABD1, LUZP4, XRCC6, PAICS, RCC2, CDC25A, POU5F1P5, IPO5, XPO1, SHE, CCT5, TRIM71, SINHCAF, SMARCC1, SFPQ, TICRR, LANCL1, CREBBP, LIN28A, IGF2BP1, UBA2, G3BP1, CCDC73, FMO4,
IPO7, SEPHS1, QSER1, IGF2BP3, DDX21, SLC16A1, RHOT1, NUFIP2, KPNB1, NUP205, PRKDC, HNRNPU, BUB1B, CDCA2, SERBP1, VRTN, GTF3C4, TMPO, MAPK6, HSP90AB1, CSE1L, JARID2, PHC1, SSRP1, EEF1A1,
CBX2, ARHGAP11A, KDM1A, XRCC5, CPA3, ADAM2, DNMT3B, HNRNPA1, NUP153, MTHFD2, LMNB1, TRIM28, LMNB2, ILF3, MDN1, HSPD1, SALL2, MSH6, CNOT1, SLC1A1, CHAF1A, TEX19, CDCA5, NPM1, POLR3G,
CHD4, SUPT16H, FANCI, DHX9, WDHD1, BUB1, NCAPD2, MSH2, LARP1, RBM12, MCM3, HEATR1, CKAP5, HELLS, UBFD1, U2SURP, USP9X, RBM15B, FAM222B, USP44, EIF3A, POM121, RBM46, FZD7, LRPPRC,
RRP1B, MEX3C, PLK4, HASPIN, SYNCRIP, CYCSP53, CECR2, NCAPH, HNRNPL, USP7, MCM4, NSD2, INCENP, L1TD1, NAA50, JADE3, URB2, NOLC1, UBR5, KIF11, JPT2, DTL, NASP, SF3B3, ARL5B,
PODXL, NCAPG2, HAUS6, TERF1, CRIPTO, ZNF281, NCAPG, RPL4, RPLP0, HNRNPD, HNRNPAB, SPAG5, EIF4B, HMMR, DHFR, PDCD11, KIFC1, TNPO1, ANAPC1, CDC6, NUDT21, CAD, IARS1, ZIC5, TOPBP1,
TEAD2, GINS1, SRSF1, HCFC1, CHML, KHDRBS1, PARP1, DESI2, SLC7A3, TARS1, GCN1, CCNA2, TEX10, RBM27, NUP155, YBX1, EXO1, TPX2, ETF1, RCC1, RIF1, NSD1, STIL, NEMP1, KIF4A,
PSIP1, TRA2B, ZSCAN10, CNMD, BEND3, KIF23, RAD21, NONO, MCM6, TCF3, PANK3, ICE1, SETD5, ATAD2, EEF2, SEMA6A, MCM10, TUBB, SMC4, NDC1, KRTAP5-14P, ELOCP4, NMTRS-TGA3-1, IGHD1-1, IGHD1-14,
IGHD1-20, IGHD1-26, IGHD1-7, IGHD1OR15-1A, IGHD1OR15-1B, IGHD2-21, IGHD4-11, IGHD4-17, IGHD4-23, IGHD4-4, IGHD4OR15-4A, IGHD4OR15-4B, IGHD5-12, IGHD5-18, IGHD5-24, IGHD5-5, IGHD5OR15-5A, IGHD5OR15-5B, IGHD6-13, IGHD6-19, IGHD6-25, IGHD6-6, IGHD7-27, IGHVIII-22-2, TRBD1,
TRDD1, TRDD2, TRDD3, TRIM60P10Y, AASS, IGHD3OR15-3A, IGHD3OR15-3B, TSPY21P, KIF2C, BRIX1, TGIF2, CCT4, ELOCP13, NUP58, TCF20, PRPF8, TSPY16P, HNRNPC, YWHAEP2, WWC2, SNRNP200, MTND3P3, DNA2, DHX15, SALL4,
GPC4, PCNA, SCAF8, IGHD2OR15-2A, IGHD2OR15-2B, PAWR, TTK, ELOCP9, ADGRL2, CENPO, FRAS1, HNRNPA0, SPATA22, CDY8P, DLGAP5, HNRNPA3, OR6C1, DLX4, AGPAT5, ZBTB39, FOXM1, EIF3E, POLA1, KIF20B, GATAD2A,
GPBP1L1, CBX1, BAZ1B, PPP1CC, ESPL1, RBPMS2, RAN, CCT8, ARID3B, HNRNPA2B1, ORC1, DSCC1, HMGB3, DDX42, RFC3, MYBL2, RYK, PPAT, FAR2P1, MTND3P20, C13orf42, NT5DC2, NUCKS1, ZBED4, SAE1

Transcription factor: ADNP2 (ADNP homeobox 2)
